Organism: Xenopus tropicalis
Source: Gene Ontology annotations
Aspect: molecular function
Evidence codes: IBA biological aspect of ancestor; IEA electronic annotation

Genes annotated directly (3):
- chia: enables, IEA
- chit1: enables, IEA; IBA
- XB5763442: enables, IEA

GO term: chitinase activity
Catalysis of the hydrolysis of (1->4)-beta linkages of N-acetyl-D-glucosamine (GlcNAc) polymers of chitin and chitodextrins.
Identifier: GO:0004568
Parent terms: is a hydrolase activity, hydrolyzing O-glycosyl compounds
Child terms with annotated genes: endochitinase activity (3)
